Organism: Homo sapiens
Source: Harmonizome dataset GAD Gene-Disease Associations
Set type: disease
Association: gene-disease associations curated from genetic association studies
Measurement: genetic association by data aggregation from genome-wide association and other genetic association studies

Genes (22):
- PPARG (peroxisome proliferator activated receptor gamma)
- GNB3 (G protein subunit beta 3)
- UCP2 (uncoupling protein 2)
- SIRT1 (sirtuin 1)
- SLC6A4 (solute carrier family 6 member 4)
- INSIG2 (insulin induced gene 2)
- TNF (tumor necrosis factor)
- MC4R (melanocortin 4 receptor)
- ADRB3 (adrenoceptor beta 3)
- UCP3 (uncoupling protein 3)
- WDTC1 (WD and tetratricopeptide repeats 1)
- FTO (FTO alpha-ketoglutarate dependent dioxygenase)
- ENPP1 (ectonucleotide pyrophosphatase/phosphodiesterase 1)
- MTHFR (methylenetetrahydrofolate reductase)
- ACE (angiotensin I converting enzyme)
- PFKP (phosphofructokinase, platelet)
- MAOA (monoamine oxidase A)
- ADRB2 (adrenoceptor beta 2)
- ABCA1 (ATP binding cassette subfamily A member 1)
- CHRNA2 (cholinergic receptor nicotinic alpha 2 subunit)
- ESR2 (estrogen receptor 2)
- CARTPT (CART prepropeptide)

Gene set: obesity; overweight
disease cluster belonging to disease group metabolic (Genetic Association Database)
